Organism: Homo sapiens
Source: Harmonizome dataset Allen Brain Atlas Prenatal Human Brain Tissue Gene Expression Profiles
Set type: tissue
Association: gene-tissue associations by differential expression of gene across tissues
Measurement: gene expression by microarray

High expression (777):
PPDPF, GPR63, DYNAP, NLRP6, LOC100129852, LIF, KISS1, TRIM77, WNT9A, HPD, SPANXN5, LOC284926, DIRC1, FAM47B, MAB21L2, GLTPD2, MRPL54, MCCD1, SPPL2C, LOC646513, CEBPG, KCNA6, LOC642943, UPK3A, S1PR3,
C6orf132, TBC1D29P, CRPPA, CCL16, GOLPH3, PHGR1, FHIP2B, OR5M9, CLDN2, MAFA, LCE1A, NAT2, WDR77, MN1, GJA8, DUS1L, KRTAP13-1, NOBOX, IL10RB, FLJ38576, EBF2, LARP1BP1, KRT17P5, DCDC2B, FAM110D,
THTPA, TBXA2R, GIGYF1, PROKR1, ATP6V0E2, MARF1, OR6B3, KRTAP5-8, SLAMF8, PDGFRA, TPT1P8, RPS10P7, PEAK1, TTLL3, STRA6, HLA-F-AS1, ADM5, ADM, MAS1, IL36A, COL20A1, RPS17, INTS4P2, KRTAP1-3, SRRM5,
TAGLN, TNFRSF10A, MFSD2A, ACTA2, POLE, JADE3, USP17L25, KCNAB3, FLJ43681, OR2L8, ELFN2, LINC00619, FOXC2, CNBD2, TTLL12, KLF17, GCSAM, PAPPA2, CELA2A, KRT85, PON1, OR1L3, CBLC, SHANK2-AS3, FTMT,
MYMK, CLEC14A, RASD2, MYLK3, RPL38, LUZP4, FLJ34521, LSR, NXF3, STEAP4, SIGMAR1, INSL4, UBE2G2, GPT, PSCA, NDUFB11, CASQ2, RBPJL, ZNF280A, HMGXB4, KRTAP10-3, USH2A, KLHL11, CFHR1, CLCA1,
NUP62, PERM1, OR7C2, C19orf67, CASZ1, FOXN2, CCL22, PHOX2A, SPATA1, OSTN, TRAK1, EME2, CCL25, GPR151, ZBED11, SPAG11B, RUFY4, HOXD13, OR5K3, CD19, ISLR, MAGEE2, ZACN, TAAR2, HOXC5,
RPS2, TMEM121B, TPT1P13, SLFN12, LOC100130938, KCNJ15, FRG2C, TEX35, PLA2G15, FOXS1, ADGRF1, HCN2, GLIS3-AS1, OR4C16, PLEKHH2, KRTAP5-1, CD3G, UPB1, VWCE, SNORD81, MYO1G, CD4, PLAUR, GIMAP1, MYL11,
ADA2, WDR43, NCR2, TJP1, CNGB3, FSCB, OR1F1, DDT, OTUD7A, GBP7, ZBTB22, BMP1, OR2F1, KDR, YBX1, MAGEC1, ITGA1, C6orf15, CLDN25, ENO2, ZC3HC1, DYTN, LCE2D, TMEM174, C20orf141,
ELN, SULT1C3, NANOS3, IFITM4P, FADS2, RTN4RL2, C7orf25, ABCB1, WDR7, BTNL8, APLN, TNFAIP8, DEFA4, PRAMEF12, CDH4, EGFR, RHOG, SI, MYH14, SLC38A3, PLN, ZFP41, SPINK8, TMEM273, IFNAR2,
RPL21P44, RPL23AP53, CD101, CSPG4, LOC644083, DPP4, MIA2, KIF1A, MFSD2B, STARD8, ZNF804B, SLC16A1, PRTN3, CASKIN2, LLGL1, ACVRL1, ERICH4, H1-7, FLJ45079, SSX3, ATXN1L, EPSTI1, RUNX3, APRG1, HSPA12B,
ROBO4, RNASE7, DNASE2B, RDH16, PZP, LOC644762, PPBPP1, RPL31P11, CD93, LOC100129104, OR10K1, RPL29P2, ECSCR, CLEC3B, DCAF10, CD34, P2RY6, LOC728637, ABRA, CRCT1, COBL, ELOB, SLC4A1, APBA3, SPATA46,
PSG11, YBEY, SLC38A5, CRB3, PTPRCAP, ADGRE3, PRODH, TMC3, STK10, OR5D14, SLC17A4, UCA1, CSAG1, STAG3L1, GAS5, KRT8, EDF1, EDN3, SLC22A14, GPHB5, SOX17, DIPK2B, GCM1, LCN6, CSF3R,
RNPS1P1, ZNF366, ARC, SPRY2, UBA52, ADGRG3, FTH1, LOC399900, SAMD10, CDA, CT47A3, OR52L1, LRRC52, RPL36, KRT74, RBMXL3, SFTA1P, STRN4, PLAU, SPRY4, OR51I2, OR2M3, LCN8, MYADML, LOC284837,
AQP2, AKR1D1, SAPCD2, CD1B, XIRP2, GRM2, C9orf163, UNC13C, PIK3AP1, RHOB, FFAR2, ELANE, SPATA31H1, RPL10P1, TRIM15, CA1, ANXA2R, WAS, CIB3, ARHGAP42, AFDN-DT, LOC401242, OTOF, CDSN, CD7,
RPL18AP3, CTSG, CLDN8, RPL23AP7, OPN1LW, CEACAM20, SLC39A14, FAM186B, CEACAM6, ZNF707, FHIT, PTGDR2, FOXQ1, GPHA2, TLR9, SLC5A4, DYNLL2, TGM5, BGN, TOMM20L, KRT78, KRTAP5-10, TNFRSF18, CAVIN3, ZSWIM3,
ZMIZ1, MS4A12, MYO5C, GIMAP5, TMEM258, REN, KCNQ1DN, NOPCHAP1, SRP14P1, PNPLA2, HIF3A, RPLP1, ATP8B3, FAM13A-AS1, AGRP, HOXA7, FAM181B, RGS21, SLC2A1, GPR82, LINC01548, MAGEB4, CCR9, VAMP8, MCAT,
BEST4, ARHGAP18, HTR6, OLIG2, ADRA2A, ILRUN, LOC440173, TM4SF1, RPS5, ZNF417, FLJ16124, DND1, GRIK3, SEMA3F, TRIM63, TCAM1P, SLC26A9, CLDN5, LCN9, PECAM1, RNF44, A2ML1, SETSIP, FLJ20712, MSL2,
TAS2R45, PTRHD1, LY6G6F, OR52E2, FXYD5, PFDN5, FLACC1, LOC648987, FN1, SYT8, CYB5R3, ITGB3, CBY3, ODAPH, HCG9, EPHB4, KRTAP6-3, LCE3A, SHPK, BPNT2, STARD7, C9orf153, LOC648771, SHE, LRCH1,
RELT, MT4, PIK3C2B, NEDD4, FLJ36848, ADGB, LOC100287430, MEDAG, PLXNA2, R3HDM4, SPOCD1, PRDM10-DT, ST3GAL6, VHRT, RPL39, FLJ44635, CD151, CD300C, RBPMS, ARL11, VWF, VSIG1, TCF15, OR2H1, RAD52,
SSR4, OR2V2, MPEG1, UBTFL1, ESAM, ADA, EGR2, KLHDC7A, HUS1B, CCM2L, HHLA2, SETP10, BUD23, NKX2-2, ZNF624, SLC47A2, ARTN, MTMR12, ADORA2A, HELZ2, TAF10, ANKRD40, PDE6A, TP53TG5, VSIR,
CD79A, CRACR2A, AOC3, COL28A1, CASP5, YIPF2, ALS2CL, SGMS2, CDH11, RTKN, FGF23, RPL3L, C8orf74, C8orf58, B3GNT8, CCND1, TPT1P4, PCDHB9, MMRN2, FGL1, CTRB1, PALS2, TLX1NB, PGF, BAALC,
LOC100130071, ADRA2C, LOC643630, HMX2, SLC5A3, FOXD3, LOC646719, FBLN2, KRTAP10-7, IGFBP7, LGALS9, GJA5, TAS2R9, TMEM40, RPL10A, RPL13, STYXL2, RIPK3, UFC1, SNHG5, CUX1, SLCO2B1, LCE1D, TSPAN1, DEFB124,
RREB1, FLT1, APLNR, ZFP3, RPL23AP32, CPLX3, LOH12CR2, LOC100132644, TNFRSF14, KRTAP13-4, ADCY4, DLGAP3, ALPK3, GUCA2B, TGM2, SMR3B, LINC01530, DOK2, RPL23A, SLC22A23, PRR21, MROH7, ECM1, BACH2, AFP,
KCNJ8, RAPGEF3, ICAM2, PTPRB, DUSP21, PROP1, COL11A2, SLC1A7, RPS12, PLAGL1, HDHD5-AS1, PLEKHN1, ZNF621, KRT83, ZNF341, SOX10, CBFA2T3, IL21, KLK9, HBA1, TCF7L1, TBX5, HAS3, GRN, GALR2,
NDOR1, RPL12, DPEP3, CYP4A11, LINC00261, SRARP, DNAAF8, NEU4, PTMS, SLC22A31, CD226, NAPB, TDRP, DPEP1, MAGEC2, CAVIN2, GGT5, SPATA2L, POFUT1, E2F4, UNC50, TMIGD1, CFB, KIAA1143, PCDHGB5,
SHOX, FBXL3, CFP, PMS2P5, LAG3, EDN1, INSYN2B, NAA16, GPR84, AFAP1L1, TMC4, PRAC1, APCDD1L, LINC01126, SOBP, BCL6B, MAN1B1-DT, RPS4Y1, PLA1A, LOC389607, LOC440461, ADGRA2, CCR3, USE1, PRDX3,
SFTPA1, CCIN, DSCAM, SEMA4B, CBFA2T2, KRT25, CCL18, ZNF705D, ALAS2, CPLX4, ASB9, LINC02897, PYCR2, FOXB1, C20orf144, CELA1, LOC155060, METTL16, C11orf86, WDR72, ZNF396, LOC79999, LOC388248, RPS2P32, CRACR2B,
CHAD, NACA2, KRTAP10-8, SDR16C6P, ARHGEF15, ADORA3, LINC00917, HDGFL3, PRY2, LOC199882, PSMB11, TFF3, MLXIPL, NACA4P, OR11H12, A4GALT, WFDC10B, SLC12A3, KRT1, SERPINE1, RHOH, RPL26L1, HBM, SLC35A2, SPMIP9,
SYPL2, RHO, PLA2G2C, VCX3A, PDLIM1, NECTIN2, GCNA, SRY, TMEM204, ZNF202, ZSCAN21, DSCR10, LIPH, PPP1R1B, ARHGEF38, SOX7, ACTBL2, ATP6V0A4, POLM, ITLN2, LINC00670, KPRP, NPLOC4, SKOR1, XPNPEP2,
C3P1, FITM1, GSDMD, RPL31, NAA10, LAMA4, PRR25, C4A, OXLD1, MTHFSD, MRC1, LCE1F, ITPR3, BNIP3, PCDH15, AURKC, CYP1A2, TRIM4, KCNQ1, OR10A4, SRRM2, EOLA1-DT, COG3, GRHL2, PTX3,
SLC38A11, KLF1, GPRC5A, KRT76, GP1BA, SCARB1, LOC647030, ATXN3L, GPX5, EIF1B, SCAF1, NLRC3, HOXA3, HAMP, PRDM1, CYP2B6, HBZ, CFAP141, PRR5, HTR3C, LALBA, FGF19, LCLAT1, COX4I2, RCSD1,
SFSWAP, GNRHR

Low expression (672):
GOLGA1 ELMO3 NPEPPS CHURC1 PPM1A SEPTIN7P9 EID1 ARL6IP1 LOC171391 STK35 CT45A6 IZUMO4 TBC1D19 HSP90AA1 RASGRF2 RS1 UBE4A CCT2 LDHB CCT4 THAP6 ZNF474 ULK2 LRPPRC HACD3
RAB25 LOC494141 ZNF484 EXTL2 SCO1 ACTN3 RHEB PIGG HOXC11 TNFRSF11A LRRC38 PIGY SLX4IP HYKK SACK1F TDO2 MOV10L1 CDK14 YWHAQ MTO1 CATSPERE ZNF343 ORC3 GFM2 ESYT3
KLHL12 HSPA8 CROT LOC393078 ARHGEF25 PRRG3 AICDA ZMYM4 C5orf52 ARHGAP5 CALM2 HHATL ANXA2P1 RAB5IF AGGF1 DCAF8 CYP1B1-AS1 RBP5 LCTL ARL8B PCARE UNC5C ZNF322P1 NMD3 NDUFB3
GAPVD1 VDAC2 TIMM23 FBXL5 SLAMF1 TBX21 EMC3 CYP21A2 MAZ NLK KCTD18 AMZ2 OIP5-AS1 SAG FUNDC1 SEL1L2 SEC61B FUT8-AS1 PRSS33 UAP1 ANKRD28 H4C3 HIGD1A TMEM116 NOP10
SAXO2 RXYLT1 TRMT10C ANKRD19P TTLL8 ZNF229 CIITA ENTPD4 MDH1B ZBTB43 AMACR TEC SLC9A4 OR2T2 LOC253842 CDC40 OAZ1 JAK2 SF3B1 TSHR TNFSF4 CD300LF OCRL CFHR4 IGIP
GGPS1 PIK3C2A RAD9A KCTD5 SPDYE2B TMEM272 GPR160 PPP2CB TRIM69 ANKEF1 CUL2 PSMC2 TFAP2E ABCC10 ABHD12B LGALS16 NRN1L KIAA1328 ERRFI1 CENPS LRRIQ1 ELP1 CCDC13 COQ4 PLA2G12A
RAN ATP5PB CYP4F8 SLC25A3 ANAPC13 GCKR RIC8B LIN28A CNST FEZF1 COL17A1 DNAJA2 SIRT6 AGMO YIPF7 PTPRJ FMO5 STEEP1 TBC1D32 ATP6V1D ZCWPW1 CDK3 RXFP1 UBE2E1 RPL15
LANCL1 NUBPL FLVCR1 PRRG1 EIF2S2 RAB11FIP3 LINC00977 PRADC1 HSPD1 CCDC43 AGK DMBX1 DDX1 MARCHF1 CHRNA7 ZDHHC13 SLC34A2 WNT2 STRAP SRP72 PPM1K ANKRD23 SERAC1 COG6 KCTD16
TNFRSF13C UBL5 MAGIX DNAAF19 SLC33A2 SLC25A33 LOC284242 LTN1 TARS1 RAB12 UTP14C TOMM5 INPP5A SYTL1 GATB TCTN1 MYEF2 AKAP10 SLIRP AMMECR1 XPNPEP3 PPP3R1 SLC22A3 PRDM4 APOOL
LOC729973 FAM225A SOWAHC ELAVL2 BNC1 ZNF567 RAB27B RETSAT RARS1 ERP27 NDST4 TPTE NDUFA8 BTBD7 MLF1 CHIC1 PFN2 HDHD2 PPP1R2B CCDC146 ZNF654 UFM1 PFKFB1 ZW10 NAPSA
CBX6 SPCS2 ABCC5 SRP14 XRN1 NAXD GALNTL5 MRM1 CAPRIN2 LOC728327 MMUT FAM13B LGALS2 DMAC1 CENPVL1 DLEU7 SESTD1 LOC100289143 SLC4A2 TSC1 SERP1 EMC7 BLZF1 SPHAR ZSCAN32
ATP5MK ARRDC1 RCBTB2 ACADS PI4K2A C3orf62 SRFBP1 PCDHAC1 METTL2A NPHS1 LRRIQ3 UBC APBA1 UQCRFS1 PPTC7 LSMEM1 DBIL5P KLRB1 COPS4 TIMD4 RAB10 COX16 SAA1 GGT7 PPIL1
NSMAF DLST EEF1A1P24 PSORS1C2 CLOCK DSG2 TCP11 DNAH6 WWP1 ZNF106 SBDSP1 CEMP1 ATP2A3 NXPE3 CROCCP2 OXR1 SSB SLC26A6 TOMM34 LOC100289026 OTX2 COPS8 DONSON MAPK8IP1 COXFA4
KCTD2 RTN4 ATPSCKMT HIPK4 SLC22A1 PIGB ATXN7L3B MTERF2 TTC39B BCAR4 ZNF354C TRIM64B GOSR2 CYP2S1 ASNSD1 PFDN1 ANAPC7 CHP1 HS1BP3 DCUN1D3 KCNH8 TMCO6 NEK1 HSBP1 ARF5
SPAG7 FARS2 OR51M1 LINC00029 CAPZA1 RHOQP3 C1QTNF9B ATXN10 KLRF1 LOC729409 DR1 MCTP2 COX6C EAF1 PIGX GOT2 LACTB CMKLR2 SLC25A10 DLD RAB11FIP2 PGBD1 PRRG2 HCG26 PHLPP2
PGAM5 FH PGPEP1L LGALS8-AS1 LAIR2 MLH1 SELENOH BBS7 ZDHHC16 USP14 C1QTNF9 SAXO5 SSH1 STAMBP SLC2A6 GABRA4 CYP7B1 TRAPPC2L TUBAL3 KCNA3 HINT1 C20orf203 CHIT1 XPO1 TAPT1
ECH1 LINC01346 CYSTM1 NFXL1 CXorf38 UCN TG ERH CTSO CYP19A1 PLEKHA8 CFAP43 ATP6AP2 SCRT2 FURIN EARS2 HR EHBP1 MAB21L3 CTSLP6 LSM12 RPGR ZNF471 SEMA7A LINC01233
PEX6 G6PC3 TFDP1 PPP2R5D CHAC2 ZDHHC4 SOD1 TBC1D23 TRIM23 VPS45 RNF216P1 GRID2IP TPRXL TMBIM4 IGHG4 TRIM37 CSN1S1 PCDHGB2 CAPN12 TCTN3 GDI2 CRYBA4 TAAR6 MYL6 CBR4
NRDC ABHD12 AMELY VPS8 VPS37A SNED1 ZNF671 NR1I2 NANP IHH VSTM2A DYNLL1 LCOR EEF1A1P9 HAPLN2 GNS CENPT FOCAD ACTL8 CXCR5 IAH1 ANKRD6 IL6 TMEM95 CPAP
TGM3 ERG28 AGPS RGPD8 USF3 MMP21 SH3PXD2A ADAMTS19 ALDH1L2 MTTP RETREG2 DKFZP434F142 NGRN FOXD4 ANKRD29 MORF4L1 PADI2 ATAD1 GPR65 AVL9 AEBP2 EGR3 LIPA CRBN SBSPON
LOC100129831 LOC780529 MATN1 ARFGEF2 ZNF165 POLR3K USP24 H3-3A ABCA12 DCAF15 MST1L RPRD1A C10orf88 TBC1D5 FUT5 SPEF1 GUCY2C YAF2 MFF RPS19BP1 STS MTRF1L IFITM10 IL4 SRRD
LOC100294033 WASL KRCC1 CXCL6 PGS1 C9orf72 CDS2 ARFGAP1 LMAN2L MAP3K2 AP1S1 CFAP119 MPG SMCO2 PTGFR ATP6V1G1 BIRC2 DMRT1 YARS2 CIPC NDUFS1 IRX2-DT ITPRID1 NHERF4 ARMCX1
GAST CLINT1 DPYSL2 ZNF837 CD274 NFKB2 SCGB1D1 DYM LOC732272 C15orf40 PKD2L1 USP12 CCL4 ODF1 SKP1 OR4D9 AZIN2 PABPC1 IFT43 RAX DSC1 HABP2 MAP3K19 ANAPC2 GPR52
MACIR ANKRD13C SSR4P1 RNLS IFT57 MCCC1 ZCCHC17 MRGPRX4 RUBCN TM2D2 DYNC2LI1 LINC01549 ZBTB41 SYT15 MIX23 BMPR2 ZNF658 SPIN1 CCDC136 NME8 RARS2 ANKRD52 GOLGA8O ABCA13 ANKRD17
ZNF576 IL12RB2 TTC27 PRKRA COPS9 KDM1B PDXDC2P TPTEP1 WBP11P1 MAP1LC3BP1 LSM1 GALNT5 OR2T8 MTFR1L UMODL1 FBXO30 LCA5 PRR5-ARHGAP8 RCE1 AGAP4 NAA60 OR2C1 SLC12A6 PIK3R1 DNAL1
MRPS35 TWIST2 MYO3B BBS4 RPS6KA6 GZMK CFAP70 ASCL4 PROCA1 LPA CAB39 AGXT2 PSMB1 TAF2 SGK3 PRKACA NKG7 RTL6 ACAT1 ASMTL BECN1 DMAC2L PIGP TMEM198 POLR2J2
ZFAND6 ZNF687 RBM27 GALNT1 LAMTOR5 YIPF6 NPRL2 PTER PTEN PCDHB1 AGL NDFIP1 MORN5 CUL4B EMD PSMD5 NME7 AP3M2 FBXO45 NOX1 CCL27 NDUFA9

Gene set: IZ in midlateral extrastriate cortex (area 19)
